# p450scc

Organism: Homo sapiens
Source: Harmonizome dataset GeneRIF Biological Term Annotations
Set type: biological term
Association: gene-biological term associations from literature-supported statements describing functions of genes
Measurement: association by literature curation

Genes (13):
- CYP11A1 (cytochrome P450 family 11 subfamily A member 1)
- FOXL2 (forkhead box L2)
- NFKBIA (NFKB inhibitor alpha)
- TFCP2L1 (transcription factor CP2 like 1)
- NR5A2 (nuclear receptor subfamily 5 group A member 2)
- UCP2 (uncoupling protein 2)
- EP300 (EP300 lysine acetyltransferase)
- UBP1 (upstream binding protein 1)
- STAR (steroidogenic acute regulatory protein)
- FDXR (ferredoxin reductase)
- NFKB1 (nuclear factor kappa B subunit 1)
- TRERF1 (transcriptional regulating factor 1)
- NR5A1 (nuclear receptor subfamily 5 group A member 1)
